Organism: Rattus norvegicus
Source: Gene Ontology annotations
Aspect: biological process
Evidence codes: IBA biological aspect of ancestor; IDA direct assay; IEA electronic annotation; IMP mutant phenotype; ISO sequence orthology; ISS sequence or structural similarity

Genes annotated directly (15):
- Tnfsf11 (TNF superfamily member 11): involved in, IMP PMID:11092398; ISO
- Spp1 (secreted phosphoprotein 1): involved in, IDA PMID:11792563
- Egfr (epidermal growth factor receptor): involved in, IMP PMID:2981075
- Ahsg (alpha-2-HS-glycoprotein): involved in, IMP PMID:10500999
- Tnfrsf11a (TNF receptor superfamily member 11A): acts upstream of or within, ISO | involved in, IBA
- LOC120098270 (transmembrane protein 64-like): involved in, IBA
- Src (SRC proto-oncogene, non-receptor tyrosine kinase): involved in, IMP PMID:8514886
- Dlk1 (delta like non-canonical Notch ligand 1): acts upstream of or within, ISO | involved in, IEA; ISO
- Plekhm1 (pleckstrin homology and RUN domain containing M1): involved in, ISS; IEA; ISO
- Syk (spleen associated tyrosine kinase): involved in, ISS; ISO
- Ptger4 (prostaglandin E receptor 4): involved in, IMP PMID:11792579; IDA PMID:14518568
- Def8 (differentially expressed in FDCP 8 homolog): involved in, ISS; IEA; ISO
- Itgb3 (integrin subunit beta 3): involved in, IMP PMID:8603604
- Rufy4 (RUN and FYVE domain containing 4): involved in, IEA; ISO
- Ca2 (carbonic anhydrase 2): involved in, IMP PMID:8674544

Genes annotated directly: involved in, ISO (6):
- Adam8 (ADAM metallopeptidase domain 8)
- Dcstamp (dendrocyte expressed seven transmembrane protein)
- Fcgr3a (Fc gamma receptor 3A)
- Itgb1 (integrin subunit beta 1)
- Mc4r (melanocortin 4 receptor)
- Prkca (protein kinase C, alpha)

Genes annotated directly: acts upstream of or within, ISO (6):
Lrp6, Tmem64, Ltbp3, Idua, Fshb, Oscar

GO term: positive regulation of bone resorption
Any process that activates or increases the frequency, rate or extent of bone resorption.
Identifier: GO:0045780
Synonyms: up regulation of bone resorption; up-regulation of bone resorption; upregulation of bone resorption
Parent terms: is a regulation of bone resorption; is a positive regulation of multicellular organismal process
Regulates: positively regulates bone resorption
